# neutrophil migration (GO:1990266)

Organism: Rattus norvegicus
Source: miEAA, GO Annotations indirect mature

microRNAs (3):
rno-miR-144-3p, rno-miR-27a-3p, rno-miR-344b-1-3p
